microRNA set: Dhrs9
Species: Mus musculus
Database: miEAA, NPInter mature

microRNAs (9):
- mmu-miR-130b-3p
- mmu-miR-1906
- mmu-miR-214-3p
- mmu-miR-26b-3p
- mmu-miR-27a-3p
- mmu-miR-27b-3p
- mmu-miR-484
- mmu-miR-692
- mmu-miR-761
